microRNA set: regulation of postsynaptic density assembly (GO:0099151)
Species: Homo sapiens
Database: miEAA, GO Annotations indirect mature

microRNAs (6):
- hsa-miR-6081
- hsa-miR-744-5p
- hsa-miR-4468
- hsa-miR-98-5p
- hsa-miR-6850-3p
- hsa-miR-211-3p
